Organism: Homo sapiens
Source: miEAA, miRWalk GO mature

microRNAs (37):
- hsa-let-7b-5p
- hsa-miR-1-3p
- hsa-miR-101-3p
- hsa-miR-103a-3p
- hsa-miR-10b-5p
- hsa-miR-1226-3p
- hsa-miR-124-3p
- hsa-miR-128-3p
- hsa-miR-129-5p
- hsa-miR-144-3p
- hsa-miR-145-5p
- hsa-miR-148b-3p
- hsa-miR-155-5p
- hsa-miR-16-5p
- hsa-miR-181a-5p
- hsa-miR-181b-5p
- hsa-miR-192-5p
- hsa-miR-199a-5p
- hsa-miR-21-5p
- hsa-miR-22-3p
- hsa-miR-23b-3p
- hsa-miR-24-3p
- hsa-miR-26b-5p
- hsa-miR-27b-3p
- hsa-miR-30a-5p
- hsa-miR-326
- hsa-miR-335-5p
- hsa-miR-340-5p
- hsa-miR-34a-5p
- hsa-miR-34b-3p
- hsa-miR-34c-5p
- hsa-miR-449a
- hsa-miR-532-5p
- hsa-miR-615-3p
- hsa-miR-633
- hsa-miR-744-5p
- hsa-miR-98-5p

microRNA set: GO0045662 negative regulation of myoblast differentiation
